# AT5G18090 binding targets

Organism: Arabidopsis thaliana
Source: Plant Cistrome DAP-seq (O'Malley et al. 2016)
Assay: DAP-seq on native, methylated leaf genomic DNA
Peaks: 209
Target rule: peak summit from 1,000 bp upstream to 200 bp downstream of the gene start

Genes with a peak near their start (41):
AT1G08800, AT1G29195, AT3G53365, AT5G36230, AT4G31520, AT1G21730, FLA9, AT1G80150, AT5G58030, AT3G08870, AT3G08880, AT5G17760, AT3G51470, AT2G22160, AT4G17740, AT3G09450, AT2G07687, AT4G26810, AT4G35220, WAK1, AT5G02180, AT1G03440, AT3G20680, RTL3, CYP72C1,
AT2G03610, VPS9B, LOL2, AT1G07920, HUB2, AT1G53640, AT2G01023, AT5G66770, AT5G08535, AT3G41979, EFS, ABCG39, TLP9, LUT2, AT4G14301, RLP29

Family: ABI3VP1
Product: AP2/B3-like transcriptional factor family protein
GEO sample: GSM1925002
